Cell type: Natural killer (NK) cells, Liver
Species: Homo sapiens
Database: singleCellBase
Subtypes: NK_c5; NK_c1; NK_c4; NK_c2; NK_c6; NK CD16; NK CD160
Papers: Host-Viral Infection Maps Reveal Signatures of Severe COVID-19 Patients | Single cell transcriptomic architecture and intercellular crosstalk of Human intrahepatic cholangiocarcinoma | Identification of FABP5 as an immunometabolic marker in Human hepatocellular carcinoma | Onco-fetal Reprogramming of Endothelial cellss Drives Immunosuppressive Macrophages in Hepatocellular Carcinoma | Global immune characterization of HBV/HCVrelated hepatocellular carcinoma identifies macrophage and T-cell subsets associated with disease progression
Tissue: Liver

Markers, PMID 32479746 (1):
NKG7

Markers, PMID 32505533 (6):
GZMB GZMK CD7 FGFBP2 PRF1 KLRF1

Markers, PMID 32611686 (3):
GZMB, GNLY, PRF1

Markers, PMID 32976798 (2):
- NKG7 (natural killer cell granule protein 7)
- GNLY (granulysin)

Markers, PMID 33298893 (3):
IRF9, STAT2, IRF7

Markers, PMID 33298893 (3):
- CD55 (CD55 molecule (Cromer blood group))
- IGFBP7 (insulin like growth factor binding protein 7)
- LAIR2 (leukocyte associated immunoglobulin like receptor 2)

Markers, PMID 33298893 (3):
S100A6, LAG3, PTMS

Markers, PMID 33298893 (3):
- XCL1 (X-C motif chemokine ligand 1)
- TOX2 (TOX high mobility group box family member 2)
- CXCR6 (C-X-C motif chemokine receptor 6)

Markers, PMID 33298893 (3):
CX3CR1, MYOM2, PRF1

Markers, PMID 33357445 (8):
GNLY, GZMB, HAVCR2, KIR2DL-1, KIR2DL-3, KLRD1, KLRF1, PRF1

Markers, PMID 33357445 (7):
- CD160 (CD160 molecule)
- CD69 (CD69 molecule)
- CXCR6 (C-X-C motif chemokine receptor 6)
- FCGR3A (Fc gamma receptor IIIa)
- KLRD1 (killer cell lectin like receptor D1)
- KLRF1 (killer cell lectin like receptor F1)
- NR4A1 (nuclear receptor subfamily 4 group A member 1)
